GO term: cellular response to resveratrol
Species: Homo sapiens
Database: Gene Ontology annotations
Description: Any process that results in a change in state or activity of a cell (in terms of movement, secretion, enzyme production, gene expression, etc.) as a result of a resveratrol stimulus.
Identifier: GO:1904639
Parent terms: is a cellular response to oxygen-containing compound; is a response to resveratrol
Aspect: biological process
Evidence codes: ISS sequence or structural similarity

Genes annotated directly (1):
- MIR21 (microRNA 21): involved in, ISS (occurs in adult endothelial progenitor cell)
